# familial adult myoclonic epilepsy 3

Organism: Mus musculus
Source: Alliance of Genome Resources disease annotations
Evidence codes: IEA electronic annotation

A familial adult myoclonic epilepsy characterized by onset between 10 and 40 years of age of cortical tremor, mainly affecting the hands and voice that has material basis in a heterozygous 5-bp repeat expansion in the MARCHF6 gene on chromosome 5p15.2.

Associated genes (1):
- Marchf6 (membrane associated ring-CH-type finger 6): implicated via orthology, IEA based on MARCHF6 (Hsa)

Identifier: DOID:0111695
Synonyms: FAME3; familial cortical myoclonic tremor and epilepsy 3; familial cortical myoclonic tremor with epilepsy 3; FCMTE3
Parent terms: is a autosomal dominant disease; is a familial adult myoclonic epilepsy
